# peptidase activator activity involved in apoptotic process

Organism: Homo sapiens
Source: Gene Ontology annotations
Aspect: molecular function
Evidence codes: IEA electronic annotation; ISS sequence or structural similarity; NAS non-traceable author statement

Binds to and increases the activity of a peptidase that is involved in the apoptotic process.

Genes annotated directly (5):
- CTSC (cathepsin C): enables, IEA
- CASP8AP2 (caspase 8 associated protein 2): enables, ISS
- EBAG9 (estrogen receptor binding site associated antigen 9): enables, NAS PMID:10426319
- CTSH (cathepsin H): enables, IEA
- MAL (mal, T cell differentiation protein (MAL blood group)): enables, NAS PMID:10366425

Further genes annotated to more specific terms (10):
- ATP2A3 (ATPase sarcoplasmic/endoplasmic reticulum Ca2+ transporting 3)
- NLRP1 (NLR family pyrin domain containing 1)
- APAF1 (apoptotic peptidase activating factor 1)
- BEX3 (brain expressed X-linked 3)
- BCL2L13 (BCL2 like 13)
- NGF (nerve growth factor)
- CASP1 (caspase 1)
- CASP8 (caspase 8)
- NOD1 (nucleotide binding oligomerization domain containing 1)
- NKX3-1 (NK3 homeobox 1)

Identifier: GO:0016505
Parent terms: is a peptidase activator activity
Child terms with annotated genes: cysteine-type endopeptidase activator activity involved in apoptotic process (12)
